abnormal cue-induced reinstatement of an extinguished operant behavior for a cocaine reinforcer
Rattus norvegicus, Rat Genome Database, Mammalian Phenotype annotations

any anomaly in the restoration of extinguished cocaine seeking behavior in response to cocaine associated cues

Identifier: MP:0020909
Parent terms: is a abnormal cocaine self-administration

Genes whose perturbation gives this phenotype (2):
- Cdh13 (cadherin 13): PMID:28387990
- Grm2 (glutamate metabotropic receptor 2): PMID:28700935; PMID:30283001
